Organism: Homo sapiens
Source: Enrichr library DepMap WG CRISPR Screens Broad CellLines 2019
Set type: genes whose CRISPR knockout reduces the fitness of a cancer cell line
Resource: https://depmap.org/

Genes (355):
H2AC14 RNF146 SP3 DDX28 GATC SCO2 NDUFAF5 GOLGA8N MTRF1L HS6ST1 PDE6B PIAS4 CRAMP1 MDM2 ZNHIT1 LEMD2 SFR1 NDUFV2 ARF6 PARN MRPL46 PYURF NDUFB3 TUBD1 UTP6
PRPF39 ARHGEF5 IGF2BP2 PRAMEF5 GPR61 PTCD1 EED OR4N2 MRPL23 FOXRED1 TRNP1 RPL22L1 GTF2I PHF23 TAF4 MECR FOXK1 NDUFC2 FANCM CCNE1 ITPK1 ARID4B DLST GET4 FANCF
TLE3 GFM2 INO80B ANKRD11 ZNF658 CPAP CS POLR1G BRD2 CEP55 OPA1 COQ5 KRTAP10-9 FANCC TMEM240 STRA13 NDUFB5 SETD1B BPTF NGRN IPPK SLC31A1 OR6C6 ATMIN SENP2
OXSM TADA1 MALSU1 H2BC15 TRMT10C BET1 CD2BP2 TRUB2 PEF1 SDHAF1 CYB5R4 CARS2 COXFA4 METTL23 PDE12 RANBP3 MRPS15 RFC1 H2BC3 LIG1 WRN TFB1M MTRNR2L1 MUS81 UCHL5
CDK4 ATP5PF CDCA3 NDUFA10 DNAJC13 TAF12 FAAP100 GON4L MZF1 NDUFS3 ZNF511 SUPT20H BAZ1B COQ6 TRNAU1AP MRM3 EXOC2 SCO1 CTBP2 ACTR5 USP17L5 NDUFAF6 COA5 DMRTA2 NDUFS7
GTPBP10 CKS1B PTTG1 PSD4 SLC25A19 RFK PAGR1 MRPL37 NDUFB2 CIT SAP130 LCN6 MRPL44 DARS2 LIG3 COX11 SLC25A1 MRPS2 EP300 FAM229A TMEM242 GTF2H2 COX19 C19orf25 MRPS18C
NUFIP1 SLC4A5 TWF1 ECSIT CENPP MRPL47 DPPA5 RAB35 OSBP POLG BRD8 KIDINS220 MRPL30 WARS2 CEP135 KIFBP BRAT1 SETD5 COX18 RMND1 ANKS6 COX4I1 SPDYE1 INPP4A BEND3
IDH1 ASNS LCE3A FBXO28 NPIPB6 KRAS NDUFAF1 HTT XPR1 H2BC10 FMO1 TRIT1 RBM18 RBSN NSUN4 NDUFA9 DSCC1 COA6 ATP5F1A AHCYL1 IBA57 HDAC1 NDUFS8 PDS5A ABCG1
CAMLG MRM2 SMUG1 BOD1L1 SYNPO2L ARMC5 CPAMD8 NDUFV1 RPUSD3 MRPL22 VPS45 CLK2 MRPL51 SMAD6 EIF2AK4 DNMT1 PRAMEF17 DNAJB6 EPC1 RPUSD4 NUBPL ABCB10 DLD VPS72 PDSS2
NPIPA5 MRPS30 COG6 MTERF4 NABP2 ACAD9 CCDC137 GTPBP8 MEX3A COX6A1 COX16 TPK1 LCE1E PPM1D NDUFS1 CLPS ATP5MG NDUFB7 CHTF18 UBIAD1 UBE4B TDP2 ABT1 DHX38 TRERF1
PTAR1 WASHC2C FAAP24 NOA1 OR2A1 RBX1 MRPS28 UQCC2 MCAT DMAC1 GCSH UQCC1 TRIM49C NDUFA5 MRPS17 OGA RBM4 COG7 OGDH NDUFAF7 MTG1 GTF3C3 SLC25A28 DPY30 SLC30A9
MSL1 GABPB2 TBP FDX1 STN1 DPPA2 TIMMDC1 TIPRL MRPL48 GOT2 KMT5A MINDY2 MOK ATP1B3 XYLT2 ZBTB45 GEMIN2 TSC2 MTRNR2L6 ATP5PB COX10 SLC38A2 DROSHA KEAP1 C8orf33
PALB2 MRPL24 IPO5 LSM10 WDR48 DPPA3 KMT2D CTAGE9 MED27 MDH2 GOLGA6L6 MAN1A2 NDUFAF4 MTERF3 COQ7 KCNK5 CIRSR DIDO1 EIF3J DNAJA1 REXO2 GOLGA6L10 TROAP COA3 TAF6L
TIMM17A CENPO ZNF335 LIPT1 H2BC18 ITGAV NIPBL RBM4B LDLR DNTTIP1 LIAS BRIP1 RBM12 MTRFR PGBD2 NARS2 MAD2L1BP ACOT12 UQCC3 CEP152 H2BC12 NDUFB9 CDK12 ATP5PO FANCA
LINC02875 ZFR MSRB1 SRD5A3 MGAT1

Gene list: OVK18
